Gene list: TG(14:0/20:3n6/18:3(6Z,9Z,12Z))
Species: Homo sapiens
Database: Harmonizome dataset HMDB Metabolites of Enzymes
Link: http://www.hmdb.ca/metabolites/HMDB42617
Set type: metabolite
Association: protein-metabolite associations by manual literature curation
Measurement: association by literature curation

Genes (34):
APOA1, APOA4, APOA5, APOB, APOC3, APOE, CD36, CEL, CES1, CETP, CPT1A, CPT1B, CPT2, DGAT1, DGAT2, LIPA, LIPC, LIPE, LIPF, LIPG, LPL, MGLL, MOGAT1, MOGAT2, MOGAT3,
MTTP, P4HB, PLB1, PNLIP, PNLIPRP1, PNLIPRP2, PNPLA3, PNPLA4, SLC27A1
